# G protein-coupled GABA receptor activity

Organism: Xenopus tropicalis
Source: Gene Ontology annotations
Aspect: molecular function
Evidence codes: IBA biological aspect of ancestor; IEA electronic annotation

Combining with the amino acid gamma-aminobutyric acid (GABA, 4-aminobutyrate) and transmitting the signal across the membrane by activating an associated G-protein; promotes the exchange of GDP for GTP on the alpha subunit of a heterotrimeric G-protein complex.

Genes annotated directly (3):
- gabbr1 (gamma-aminobutyric acid (GABA) B receptor, 1): enables, IEA; IBA
- gabbr2 (gamma-aminobutyric acid (GABA) B receptor, 2): enables, IEA; IBA
- gpr156 (G protein-coupled receptor 156): enables, IEA; IBA

Identifier: GO:0004965
Synonyms: G-protein coupled GABA receptor activity
Parent terms: is a G protein-coupled receptor activity; is a GABA receptor activity
